divalent inorganic cation transmembrane transporter activity (GO:0072509)
Caenorhabditis elegans, WormEnrichr library Coexpression Predicted GO Molecular Function 2018

Set type: genes predicted for the term from their co-expression with genes already linked to it

Genes (174):
W02B12.1 ppk-3 cgt-3 exc-15 pcp-2 hyl-1 kcc-1 T16G12.1 elo-6 tba-4 pgk-1 F35C8.5 hyl-2 inx-13 lin-18 gly-8 elo-3 K02G10.5 Y37E11AM.3 famk-1 mct-4 ugt-17 spl-1 pept-3 F09E5.3
ugt-48 tpi-1 etfa-1 gcst-1 pph-5 spl-3 slc-36.1 gly-4 eelo-2 ero-1 bre-3 sec-61.A ctsa-3.1 eat-17 vpr-1 hmit-1.3 inx-12 pept-1 erfa-3 slc-9B.2 anmt-2 F25B5.3 elo-1 R07B7.9 ctsa-4.1
cri-3 soc-2 ugt-30 C05C8.7 acox-1.4 cpz-2 hut-1 qdpr-1 pst-1 srf-3 nuo-5 fce-1 haf-7 gcp-2.1 nhr-8 mop-25.1 dhcr-24 ipgm-1 glna-1 srp-6 alh-3 mrp-3 bli-3 mboa-2 vglu-2
C14H10.3 R07E3.1 skat-1 amt-4 pcp-3 haao-1 got-2.2 aat-6 F19C7.2 ges-1 ugt-6 pbo-4 ctsa-1.1 dhs-3 ctsa-2 uba-5 Y7A5A.1 haf-6 AC3.5 tdo-2 vha-6 nhx-2 B0303.11 lgc-44 ugt-58
pst-2 kat-1 F32H5.1 haf-3 gba-1 rpt-1 inx-15 vha-11 gly-3 F35F10.1 vha-4 Y32F6A.4 ugt-12 pfut-1 nstp-2 mboa-1 abhd-3.2 ugt-66 aqp-8 gmps-1 stim-1 daf-22 men-1 slc-36.2 alh-6
gldc-1 cept-1 sdha-1 suox-1 gly-5 pgp-3 glt-1 ola-1 rhr-1 fum-1 C26B9.5 R09F10.1 nhx-9 mig-23 vha-12 nas-37 coq-8 T26C5.3 gsy-1 mct-3 cpr-5 fars-1 anmt-3 elo-2 ech-5
cyp-35A2 T04B8.5 best-14 apy-1 oatr-1 abhd-3.1 nhx-8 haf-4 kdin-1 pcp-4 haf-9 alh-9 ugt-21 aat-4 F56F10.1 sel-11 pcp-1 slcf-1 asp-2 cyp-33C9 app-1 dnpp-1 inx-16 tufm-2
